Organism: Homo sapiens
Source: Enrichr library Orphanet Augmented 2021
Set type: genes associated with a disease
Resource: http://www.orphadata.org/

Genes (102):
ADGRE2 AIF1 AOAH APOBR ARHGAP30 BIN2 BTK C5AR1 CCR1 CD180 CD300A CD300C CD300LB CD300LF CD53 CD84 CD86 CEACAM4 CLEC12A CLEC7A CR1 CSF2RA CSF2RB CSF3R CTSS
CYBB CYTH4 DPEP2 EVI2B FCER1G FCGR2A FCGR2B FCGR2C FCGR3A FCN1 FGD2 FGL2 FGR FPR1 FPR2 GAPT GMFG HCK HK3 IGSF6 IL10RA ITGAM ITGAX ITGB2 JAML
LAIR1 LAPTM5 LAT2 LCP2 LILRA1 LILRA2 LILRA5 LILRA6 LILRB1 LILRB2 LILRB4 LRRC25 LST1 LY86 LYZ MNDA MPEG1 MS4A14 MS4A6A MS4A7 MYO1F NCF1 NCF1B NCF1C NCF2
NCF4 NCKAP1L NFAM1 PARVG PLEK PTAFR PTPRC RASGRP4 RNASE6 SASH3 SIGLEC10 SIGLEC14 SIGLEC5 SIGLEC7 SIGLEC9 SIRPB2 SLC11A1 SNX20 SPI1 TAGAP TASL TFEC TIPE2 TLR8 TNFRSF1B
TYROBP WDFY4

Gene list: Hereditary pulmonary alveolar proteinosis ORPHA:264675
